epithelium
Danio rerio, FishEnrichr library Anatomy GeneRIF Predicted zscore

Set type: genes predicted for the term from their co-expression with genes already linked to it

Genes (40):
- alcamb (activated leukocyte cell adhesion molecule b)
- boc (BOC cell adhesion associated, oncogene regulated)
- cav1 (caveolin 1)
- cd2ap (CD2 associated protein)
- cdx4 (caudal type homeobox 4)
- cemip2 (cell migration inducing hyaluronidase 2)
- cfl1l (cofilin 1 (non-muscle), like)
- cldnb (claudin b)
- cldne (claudin e)
- col4a5 (collagen type IV alpha 5 chain)
- col4a6 (collagen, type IV, alpha 6)
- crabp2a (cellular retinoic acid binding protein 2, a)
- crabp2b (cellular retinoic acid binding protein 2, b)
- dld (deltaD)
- dlx3b (distal-less homeobox 3b)
- dlx5a (distal-less homeobox 5a)
- dusp6 (dual specificity phosphatase 6)
- erbb3a (erb-b2 receptor tyrosine kinase 3a)
- fgfr1a (fibroblast growth factor receptor 1a)
- foxc1b (forkhead box C1b)
- gcm2 (GCM transcription factor 2)
- gli2a (GLI family zinc finger 2a)
- gpc4 (glypican 4)
- ism1 (isthmin 1)
- jupa (junction plakoglobin a)
- lamb1a (laminin subunit beta 1a)
- lum (lumican)
- net1 (neuroepithelial cell transforming 1)
- notch3 (notch receptor 3)
- pak2a (p21 protein (Cdc42/Rac)-activated kinase 2a)
- pax9 (paired box 9)
- ptgs2a (prostaglandin-endoperoxide synthase 2a)
- smo (smoothened, frizzled class receptor)
- tfap2c (transcription factor AP-2 gamma (activating enhancer binding protein 2 gamma))
- tp63 (tumor protein p63)
- twist2 (twist2)
- wls (Wnt ligand secretion mediator)
- wnt5b (wingless-type MMTV integration site family, member 5b)
- yap1 (Yes1 associated transcriptional regulator)
- znf503 (zinc finger protein 503)
